Organism: Homo sapiens
Source: Alliance of Genome Resources disease annotations
Evidence codes: IAGP association of genotype and phenotype; IEP expression pattern

Associated genes (4):
- GSR (glutathione-disulfide reductase): marker, IEP PMID:20692194
- HBB (hemoglobin subunit beta): implicated, IAGP PMID:2599881; IAGP
- HBA1 (hemoglobin subunit alpha 1): implicated, IAGP
- HBA2 (hemoglobin subunit alpha 2): implicated, IAGP

Disease: Heinz body anemia
A congenital nonspherocytic hemolytic anemia characterized by nonspherocytic hemolytic anemia of Dacie type I with Heinz bodies seen in erythrocytes after splenectomy that has material basis in heterozygous mutation in the HBA1, HBA2 or HBB genes on chromosome 11p15.4, 16p13.3, and 16p13.3, respectively.
Identifier: DOID:0111363
Synonyms: Heinz Body Anemias; Heinz Body Hemolytic Anemia
Parent terms: is a autosomal dominant disease; is a congenital nonspherocytic hemolytic anemia
